RAB12
Homo sapiens, Harmonizome dataset Pathway Commons Protein-Protein Interactions

RAB12, member RAS oncogene family.  (NCBI Entrez Gene Database, 201475)

Link: http://www.ncbi.nlm.nih.gov/gene/201475
Set type: interacting protein
Association: protein-protein associations from low-throughput or high-throughput protein-protein interaction data
Measurement: association by data aggregation

Genes (107):
PIP, RAC1, RAB7A, SPTBN1, COBLL1, PRKDC, SPTAN1, EIF3M, DNM2, RSU1, ACTN4, SLC2A3, CAMK2G, DSTN, ATP1A1, BPNT1, SLC2A14, PTGES2, RAB14, ITGA3, FLNA, SLC1A5, TOMM34, CAND1, MYL12A,
CST4, CD44, KRAS, PHACTR4, LPCAT2, CSTA, AKT1, ANXA1, AP2A2, AP2B1, GPA33, MYO1A, IQGAP1, ITGA6, CD63, TOMM70, CDCP1, RAB1A, ILF3, CLTA, UBC, DTYMK, MOGS, TFRC, MYL6,
PLEC, CD9, RDX, IWS1, SRP14, ANXA2, MYL6B, SLC25A11, OPTN, MIF, RAB5C, EPCAM, SLC7A1, ENO1, SYNGR2, ADD1, ITGB5, RRAS, PTTG1IP, EZR, RHOB, EPB41L1, AP1B1, CAPZB, WASHC4,
FCHO2, IGF2BP2, PITPNB, CLTC, ATP1B3, EHD1, RAC2, SDCBP, GET3, LAMP1, PLCB3, PDCD10, AGR2, MAPRE1, ITGB1, MSN, RAB15, SLC2A1, FLNC, FLNB, CTNNA1, ITGB4, NPM1, MUC13, UBQLN2,
HLA-A, ITGAV, MCAM, ITGA2, RAB6A, ARHGEF10L, CDC42
